HSC-39
Homo sapiens, Enrichr library DepMap CRISPR GeneDependency CellLines 2023

Set type: genes whose CRISPR knockout reduces the fitness of a cancer cell line
Resource: https://depmap.org/

Genes (813):
TOX3, ANKRD11, GART, PCYT2, TBC1D20, SLC35A1, DHX30, MBD6, MIB1, TOX4, MRPL2, PUS1, DDX1, MSL1, TIMM8A, MRPS30, MRPL18, MTERF3, CD46, SLIRP, MRM2, SQLE, RUSC2, NDUFB4, ZFR,
WIPF2, ATP5ME, ACTR5, DNLZ, P3H4, CCL19, DPH6, COQ2, STIP1, RMND1, XRCC4, NDUFAF7, IRS2, SUCLA2, EXT2, PLIN1, CMAS, ELAVL1, CA9, MRPL44, MRPS31, FBXW7, SPAG5, SLC1A2, KIF7,
TCF7L2, SCAF11, MRPL28, SUZ12, RPRD2, TACC3, RHCG, KMT2A, DDX19A, SINHCAF, MYSM1, ARHGAP5, MAF1, SMAD4, TEFM, MRPL50, UNC50, MED7, WARS2, NAA35, MTRF1L, KEAP1, IST1, CDK6, PBX2,
LCMT1, IPO5, TADA3, MRPS9, TKT, BRAP, MRPL20, IQGAP1, ZC3H10, RPL23A, REXO2, AUP1, GGNBP2, ACAN, PEX11A, UBR5, FJX1, DAZAP1, CCL27, SIN3B, CMTR2, FH, CFAP410, CARM1, SLC30A9,
MRPL51, VPS50, DNAJB5, TNPO1, SCNM1, UBE2Q1, CLK2, EARS2, RANBP1, NDUFA2, COX10, EXOC2, HES7, MRPL40, ATP1B3, AARS2, CHTOP, GFM1, RNF168, CAPN15, GLMN, BMPR1B, TXNRD1, NFE2L3, SLC4A7,
MIEF1, KAT7, BOLA3, MRPL54, CHD1L, RPL13A, SPTSSA, MTRF1, INO80C, SPRR1B, RBM18, GPI, COX6B1, FAM91A1, COA6, MRPL30, DCAF12, HNRNPA1, AEN, YEATS2, BCL11B, DIDO1, CD2BP2, PFAS, USP1,
EXOC8, CENPF, CIMIP2B, UQCRQ, MRPS15, DEF8, ENHO, SPTBN1, HLA-DRB1, CIB1, YIPF5, NISCH, UBE2Z, PNISR, C1QBP, CEP170B, UBE2V1, WDR36, PMM2, RPS2, JPH1, AP3B1, IMMT, STN1, SPMIP6,
KRT31, TMX2, RRN3, PTCD1, MPI, MTERF4, ATOSB, RAB5C, RAB18, RPL36A, CBLL1, UNC119, PPP6C, CDIN1, LIN9, NADK, FAAP100, HCN2, MRM3, YWHAZ, NDUFS2, CAB39, UFC1, SAMD4B, RAB1A,
TFAP4, UBA6, WDR93, TFB1M, ANKRD18A, CTNNA1, DCPS, MRPL17, SCYL1, VPS26A, KIF24, OGA, GPSM2, UBE2H, UAP1, LCE2C, ALAS1, PRSS3, GIGYF2, MKI67, ORC2, COASY, EEF1A1, ABI1, ADAT3,
TPM2, CCNT2, MYBL2, ME2, AZIN1, MAPKAP1, SDHB, ADAT2, C11orf58, ATP5PO, KIFBP, PLG, MRPL42, ATP5MGL, SUCO, MRPL9, INTS13, SSH2, NPEPPS, PIH1D1, ISYNA1, MED19, POU5F1B, NOSIP, TSC22D2,
HAP1, NFE2L1, RPL7L1, TRUB2, NONO, PGLS, SLC4A5, FGFR2, PDCD6IP, UBE3D, VPS29, RBIS, CLINT1, ZNF774, GATAD1, RBM12, METTL17, CADM4, CELF1, NARS2, VPS45, PLA2G4B, PGM3, GDPGP1, UGP2,
TAF4, YTHDF2, TRMT10C, NDUFV1, INTS14, TAPT1, POT1, ATAD5, RNASEK, MYO18A, TMEM41B, COA5, SSBP3, ARF1, IDUA, AGR2, UBE2A, CCL21, COXFA4, MRPL47, USH1G, ANPEP, NIPBL, WDR62, MRPL24,
EFR3A, NDE1, UBE2G2, TLE3, ZNF143, FANCM, IDH2, ATP5MK, TRIM44, ZFC3H1, SPINT2, LDB1, MRPL15, UMPS, RPL15, CAST, FDFT1, NGLY1, ATOH1, KAT14, FAM50A, NUP188, BMPR1A, STAMBP, ZNF710,
EPC2, HARS2, PITPNM1, GATC, MTG1, MRPS7, SEMA4B, C1D, WDR73, RNASEH1, UBA5, ANKRD49, CCNE2, RABGEF1, MATR3, SAP130, TESK1, TBL1XR1, MRPS17, STAG2, SKIC2, FPGS, SMARCA4, THOC6, KCTD10,
UBE2K, MRPL16, ZNF593, BLM, TEN1, GALT, PAXIP1, MIPEP, USE1, PRKRIP1, MAPRE1, CD44, HEMK2, ARHGEF5, UVRAG, RBM15, SPPL3, KAT2A, LIG3, CCDC51, COX5B, HIPK1, CEPT1, KATNA1, POLR2M,
SEPHS2, CTNNB1, RAB35, JUP, SLC35A2, COQ10B, BRAT1, CFAP97, FASTKD5, INTS10, MBNL1, LSS, CNOT7, SURF4, METTL15, FKBPL, BSG, HDGFL2, EIF4ENIF1, WDR26, AHDC1, ATP13A1, ZRANB2, BIRC6, MAPK6,
NDUFC1, SP1, AP1G1, FEM1B, IDI1, MRPL12, RAB10, HSD17B10, EIF4H, CACYBP, RFK, CNPY2, STOML2, PIGL, PERP, MRE11, MTIF2, ZNF404, ARMH3, DPH1, SPINT1, PABIR1, B3GAT3, SPTAN1, SMARCC1,
FOXA2, WASF2, B4GALT7, TOMM70, COG4, CRTC3, PRRC2C, EMSY, NXT1, NPR2, UBE2R2, DOLK, LARS2, COG7, MRPS25, SDHAF2, WRAP53, DENND4A, HSD17B12, SHB, ZC3H13, CYC1, ERAL1, ZFP69, LENG8,
GNE, MRPS6, TTC7A, CMIP, PRRC2A, MACO1, APIP, CORO6, FLVCR1, MCMBP, FANCI, PDSS1, SPATA31F1, PSTK, THRSP, WAC, RARS2, GBA2, PHF24, CERS6, WASL, GIT1, HNRNPD, DHODH, PHF12,
BLTP2, NDUFB1, DHCR24, MBD3, EP300, GCN1, TADA2A, RNH1, HNF1A, RDM1, TSFM, MESP1, IL18, RABIF, MRPL23, SLC2A1, AASDHPPT, TMEM209, AIFM1, GOSR1, PRORP, MSMP, QRSL1, ARID4A, GADD45GIP1,
PRPF39, DARS2, NFRKB, VDAC2, RAB6A, RAB3GAP2, WDR70, CAMLG, RHBDF1, SNRPD3, IL11RA, UBR1, TRAPPC13, FOXN2, RPIA, TMEM167A, HAPLN3, UFM1, MRPS18C, TRMT10A, ACACA, SLC25A51, UBE4B, DDX28, AKT1,
ATXN10, ATIC, DNAJB11, STARD7, BIRC2, UCHL5, STK11, PPIH, FASN, ZBTB12, BCL9L, GATB, FARS2, MRPL3, PPP6R3, PITRM1, NSMCE1, HIKESHI, MRPL14, RPSA, COX15, NPM1, CREB3, CYP4F2, TRMT61A,
SLC20A1, PTTG1, MRPS18B, MRPS2, COG6, RBM10, PTP4A1, ADSS2, ERBB3, TRMT6, SOX2, PTGES3, HYDIN, AHSA1, MRPS35, POU2F1, PIGH, ENO1, BCS1L, VPS54, HAPSTR1, SLC25A26, PI4KB, CTDSPL2, TIMM17A,
CCNT1, NASP, METTL1, PTAR1, NRDC, SNRPA, VPS53, TRIM61, INTS4, MRPS26, ACVR2A, RPS10, CEACAM7, DROSHA, GNPNAT1, MBTD1, SUCLG1, GNB1, KATNB1, ETNK1, SPTLC2, RMI2, FURIN, MRPL22, STXBP3,
LSM14A, ZFAND5, GFM2, MRPS28, ORC3, EXOC7, NDUFA8, MAD1L1, PIK3CA, PICALM, ARID1A, NAA38, GOLT1B, AHCYL1, HUS1, ARPC2, DLST, TRNAU1AP, KDM8, PTBP1, ACAD9, CHD8, CEP97, PCNT, PDHX,
ARHGAP26, ANGPTL5, RPRD1B, ASCC3, KRTAP5-1, H3C11, KDSR, IER3IP1, EAF1, BRPF1, SUMO2, CENPB, MAPKAPK5, SLC5A3, SETD5, KIF13B, MESP2, AURKAIP1, ISG20, EXT1, CAPZA2, THRA, UXS1, LCE1F, COG2,
KLF3, PIK3R4, AKIRIN1, SETD1B, GRHL2, TUT7, OXSR1, UFL1, KRAS, USP15, MRPL46, PCM1, CAND1, SIGMAR1, KRTAP9-6, ZNF236, NAMPT, MRPL48, LEO1, ANKRD52, EIPR1, RPUSD4, ATP2B1, C9orf78, DNAAF5,
RGP1, STEAP3, GATAD2A, MNX1, NCOR1, CNOT9, KIF14, NANS, IRF2BP1, PPCS, FCGR1A, BTAF1, EXTL3, DUXA, TIPRL, DET1, MTF1, PIGO, FBXO28, RPL21, FGFRL1, DCAF15, PDCD6, B4GALT3, WDR4,
ATP5PF, CCIN, RICTOR, ZNF638, POLG, DICER1, MIX23, TBK1, GRB7, ARF3, RLBP1, MED10, CMC1, KCTD5, SMG1, CWC25, SSBP1, H3C4, VPS52, BAMBI, SETD2, DDI2, FAF2, RBFA, PGP,
PMVK, TFAP2C, IRF2BP2, TAFAZZIN, NEK1, GTPBP8, CPD, TMEM242, IGF1R, DNAJB6, PSME3, PARS2, NT5C3B, CTC1, HK2, TWF1, MIMS1, ZNF91, PC, ATP23, TWNK, SLC7A5, VPS16, MRPS27, TIMM50,
MRPS33, RTRAF, PET100, CHKA, MRPL11, MRPL52, MRPL58, IMPDH2, COX6C, CLCC1, CRYGD, RNF38, NDUFA9, LRRC37B, KIF2A, AP3S2, RPL35A, EDC4, CCDC25, CDC25A, RAD54L2, KNTC1, NOS1AP, SLC25A5, AVPR1A,
IPPK, HBS1L, RPL6, DERL1, TUFM, PAMR1, EEF1E1, CAD, EED, RHOT1, TMEM131, DGKD, MRPL19, RPP25L, CIT, INTS15, GSDMA, PPP1CC, SREBF2, HIF1AN, PRCC, MIDN, GET1, EPC1, BEX2,
PRDM10, COX4I1, HIGD1A, ICE2, VEZT, NGRN, EIF4E2, H4C7, POLR1D, GET4, LLGL2, UQCRB, ARID2
